Organism: Homo sapiens
Source: miEAA, GO Annotations indirect mature

microRNAs (23):
hsa-miR-124-3p, hsa-miR-6885-3p, hsa-miR-6823-5p, hsa-miR-1178-3p, hsa-miR-4685-3p, hsa-miR-6832-3p, hsa-miR-211-5p, hsa-miR-3679-3p, hsa-miR-3934-3p, hsa-miR-6887-3p, hsa-miR-4287, hsa-miR-204-5p, hsa-miR-335-5p, hsa-miR-6772-3p, hsa-miR-4268, hsa-miR-96-5p, hsa-miR-196b-5p, hsa-miR-4518, hsa-miR-135a-5p, hsa-miR-1266-5p, hsa-miR-6734-3p, hsa-miR-3667-3p, hsa-miR-4448

microRNA set: adenylate cyclase-inhibiting serotonin receptor signaling pathway (GO:0007198)
